regulation of catecholamine secretion
Mus musculus, Gene Ontology annotations

Any process that modulates the frequency, rate or extent of the regulated release of catecholamines.

Identifier: GO:0050433
Parent terms: is a regulation of amine transport; is a regulation of secretion by cell
Regulates: regulates catecholamine secretion
Child terms with annotated genes: regulation of dopamine secretion (36); regulation of epinephrine secretion (7); regulation of norepinephrine secretion (22); negative regulation of catecholamine secretion (22); positive regulation of catecholamine secretion (19)
Aspect: biological process
Evidence codes: IMP mutant phenotype

Genes annotated directly (1):
- Sdhd (succinate dehydrogenase complex, subunit D, integral membrane protein): acts upstream of or within, IMP PMID:15572694

Further genes annotated to more specific terms (61):
- Syt4 (synaptotagmin IV)
- Prkcb (protein kinase C, beta)
- Syt7 (synaptotagmin VII)
- Ghsr (growth hormone secretagogue receptor)
- Chrnb2 (cholinergic receptor nicotinic beta 2 subunit)
- Chrna4 (cholinergic receptor, nicotinic, alpha polypeptide 4)
- Kcna2 (potassium voltage-gated channel, shaker-related subfamily, member 2)
- Gck (glucokinase)
- Hrh3 (histamine receptor H3)
- Stx1a (syntaxin 1A (brain))
- Slc18a1 (solute carrier family 18 (vesicular monoamine), member 1)
- Chga (chromogranin A)
- Syt11 (synaptotagmin XI)
- Kcnb1 (potassium voltage gated channel, Shab-related subfamily, member 1)
- Crhr1 (corticotropin releasing hormone receptor 1)
- Drd2 (dopamine receptor D2)
- Cartpt (CART prepropeptide)
- Grm5 (glutamate receptor, metabotropic 5)
- Crh (corticotropin releasing hormone)
- Agt (angiotensinogen)
- Adra2a (adrenergic receptor, alpha 2a)
- P2ry1 (purinergic receptor P2Y, G-protein coupled 1)
- Agtr2 (angiotensin II receptor, type 2)
- Entpd1 (ectonucleoside triphosphate diphosphohydrolase 1)
- Pcp4 (Purkinje cell protein 4)
- Htr1b (5-hydroxytryptamine (serotonin) receptor 1B)
- Snca (synuclein, alpha)
- Myo5a (myosin VA)
- Oxt (oxytocin)
- Cnr1 (cannabinoid receptor 1)
- Htr2a (5-hydroxytryptamine (serotonin) receptor 2A)
- Chrna7 (cholinergic receptor, nicotinic, alpha polypeptide 7)
- Cxcl12 (C-X-C motif chemokine ligand 12)
- Adra2c (adrenergic receptor, alpha 2c)
- Dtnbp1 (dystrobrevin binding protein 1)
- Crhr2 (corticotropin releasing hormone receptor 2)
- Grm2 (glutamate receptor, metabotropic 2)
- Hc (hemolytic complement)
- Plcd1 (phospholipase C, delta 1)
- Oxtr (oxytocin receptor)
- Rab3a (RAB3A, member RAS oncogene family)
- Gabbr1 (gamma-aminobutyric acid type B receptor subunit 1)
- Adora2b (adenosine A2b receptor)
- Rtn4 (reticulon 4)
- Abat (4-aminobutyrate aminotransferase)
- Adora2a (adenosine A2a receptor)
- Syt1 (synaptotagmin I)
- Oprk1 (opioid receptor, kappa 1)
- Ptgs1 (prostaglandin-endoperoxide synthase 1)
- Chrm5 (cholinergic receptor, muscarinic 5)
- Chrna6 (cholinergic receptor, nicotinic, alpha polypeptide 6)
- Drd3 (dopamine receptor D3)
- Ptger3 (prostaglandin E receptor 3 (subtype EP3))
- Grk2 (G protein-coupled receptor kinase 2)
- Htr6 (5-hydroxytryptamine (serotonin) receptor 6)
- P2ry12 (purinergic receptor P2Y, G-protein coupled 12)
- Pink1 (PTEN induced putative kinase 1)
- Sncg (synuclein, gamma)
- Oprl1 (opioid receptor-like 1)
- Adora3 (adenosine A3 receptor)
- Pnoc (prepronociceptin)
